# TCF7L2_Panc1_hg19_1 (part 3 of 3)

Organism: Homo sapiens
Source: Harmonizome dataset ENCODE Transcription Factor Binding Site Profiles
Set type: transcription factor binding site profile
Association: gene-transcription factor binding site profile associations by binding of transcription factor near transcription start site of gene in cell line
Measurement: transcription factor DNA-binding by ChIP-seq

Genes, continued:
RAPGEF1, RAPGEF5, RAPGEF6, RAPH1, RARA, RARRES1, RARS1, RARS2, RASA2, RASAL2, RASGEF1A, RASL11A, RASSF3, RASSF4, RASSF5, RASSF6, RASSF8, RAVER1, RAVER2, RB1, RB1CC1, RBBP4, RBBP5, RBBP6, RBBP7,
RBBP8, RBBP9, RBFOX3, RBIS, RBKS, RBL1, RBL2, RBM10, RBM12, RBM12B, RBM12B-AS1, RBM14, RBM14-RBM4, RBM15, RBM15B, RBM18, RBM19, RBM20, RBM22, RBM24, RBM25, RBM27, RBM28, RBM3, RBM33,
RBM34, RBM39, RBM4, RBM41, RBM42, RBM43, RBM48, RBM4B, RBM5, RBM6, RBM7, RBM8A, RBMS1, RBMX, RBMX2, RBMXL1, RBP4, RBP5, RBPJ, RBPMS2, RBSN, RBX1, RC3H2, RCAN3, RCAN3AS,
RCBTB2, RCC1, RCC1L, RCC2, RCCD1, RCE1, RCN1, RCN2, RCN3, RCOR3, RDH10, RDH5, RDX, RECK, RECQL, RECQL4, RECQL5, REEP3, REEP5, REEP6, REG1CP, REL, RELA, RELL1, RELL2,
RELT, REPIN1, RER1, RERG, RESF1, RETREG2, RETREG3, RETSAT, REV1, REV3L, REXO2, REXO4, RFC1, RFC2, RFC3, RFC4, RFC5, RFESD, RFFL, RFPL2, RFWD3, RFX1, RFX2, RFX3, RFX4,
RFX5, RFX7, RFXANK, RGCC, RGL2, RGMB, RGP1, RGS10, RGS2, RGS5, RGS9BP, RHBDD1, RHBDD2, RHBDD3, RHBDF2, RHBDL3, RHEB, RHEBL1, RHOB, RHOBTB3, RHOC, RHOF, RHOT1, RHPN2, RIBC1,
RIBC2, RIC8A, RIC8B, RICTOR, RIF1, RIGI, RILPL2, RIMOC1, RIN2, RINT1, RIOK1, RIOK2, RIOK3, RIOX1, RIPK2, RIPK4, RIPOR3, RIPPLY2, RITA1, RLF, RLIG1, RLIM, RMC1, RMDN3, RMI1,
RMND1, RMND5B, RMP64, RMRP, RNASE4, RNASEH1, RNASEH2B, RNASEH2C, RNASEK, RNASEK-C17orf49, RNASET2, RND1, RND3, RNF103, RNF11, RNF113A, RNF115, RNF121, RNF125, RNF13, RNF130, RNF135, RNF138P1, RNF139, RNF141,
RNF145, RNF146, RNF149, RNF150, RNF166, RNF167, RNF168, RNF169, RNF180, RNF181, RNF182, RNF185, RNF187, RNF19B, RNF2, RNF20, RNF213, RNF214, RNF216, RNF216P1, RNF217-AS1, RNF24, RNF25, RNF26, RNF31,
RNF34, RNF38, RNF4, RNF40, RNF41, RNF44, RNF5P1, RNF6, RNF7, RNFT2, RNGTT, RNH1, RNLS, RNMT, RNPS1, RNU11, RNU12, RNU4ATAC, RNU6ATAC, RO60, ROBO2, ROCK1P1, ROCK2, ROGDI, ROMO1,
ROPN1L, ROR1, RP1L1, RP2, RP9, RP9P, RPA2, RPAIN, RPAP1, RPAP2, RPE, RPF1, RPF2, RPGR, RPGRIP1L, RPIA, RPL10, RPL10A, RPL11, RPL12, RPL13A, RPL13AP5, RPL14, RPL15, RPL17,
RPL17-C18orf32, RPL18, RPL19, RPL19P12, RPL21, RPL21P28, RPL22, RPL22L1, RPL23, RPL23A, RPL24, RPL26, RPL26L1, RPL27, RPL27A, RPL28, RPL29, RPL3, RPL30, RPL31, RPL32P3, RPL34, RPL35, RPL35A, RPL36,
RPL36A, RPL36A-HNRNPH2, RPL36AL, RPL37, RPL37A, RPL38, RPL39, RPL4, RPL41, RPL5, RPL6, RPL7, RPL7L1, RPL9, RPLP0, RPLP1, RPLP2, RPN1, RPN2, RPP25, RPP25L, RPP30, RPP38, RPP38-DT, RPPH1,
RPRD1B, RPRD2, RPS10, RPS10-NUDT3, RPS11, RPS12, RPS13, RPS14, RPS15, RPS15A, RPS16, RPS19, RPS19BP1, RPS2, RPS20, RPS23, RPS24, RPS25, RPS26, RPS27, RPS27A, RPS27L, RPS29, RPS3, RPS3A,
RPS4X, RPS5, RPS6, RPS6KA3, RPS6KA4, RPS6KA5, RPS6KB1, RPS6KB2, RPS6KC1, RPS7, RPS8, RPS9, RPSA2, RPSAP52, RPTOR, RPUSD2, RPUSD4, RRAGA, RRAGB, RRAGC, RRAS, RRBP1, RREB1, RRM1, RRM2,
RRN3, RRN3P1, RRN3P2, RRP12, RRP15, RRP1B, RRP8, RRS1, RSAD1, RSBN1, RSBN1L, RSF1, RSL1D1, RSL24D1, RSPH3, RSPH4A, RSPRY1, RSRC1, RSRC2, RSRP1, RTCA, RTCB, RTEL1, RTEL1-TNFRSF6B, RTKN,
RTKN2, RTL10, RTL8B, RTL8C, RTN3, RTN4, RTN4IP1, RTN4RL1, RTRAF, RTTN, RUBCN, RUFY2, RUNDC1, RUNDC3B, RUSC2, RUSF1, RUVBL1, RUVBL2, RWDD1, RWDD2B, RWDD3, RXFP3, RXFP4, RYK, S100A10,
S100A11, S100A13, S100A2, S100A3, S100A4, S100A6, S100PBP, SAAL1, SAC3D1, SACK1C, SACK1D, SACK1G, SACK1H, SACM1L, SAE1, SAFB, SAFB2, SAMD10, SAMD11, SAMD12, SAMD12-AS1, SAMD13, SAMD15, SAMD4B, SAMD9,
SAMHD1, SAMM50, SANBR, SAP18, SAP30BP, SAP30L, SAR1A, SAR1B, SARM1, SARNP, SARS1, SARS2, SART1, SART3, SASH1, SASS6, SAT1, SAV1, SAXO2, SAXO6, SAYSD1, SBDS, SBDSP1, SBF2, SC5D,
SCAF1, SCAF11, SCAF4, SCAF8, SCAMP1, SCAMP3, SCAMP5, SCAND1, SCAP, SCARA3, SCARB2, SCARNA13, SCARNA16, SCARNA2, SCARNA27, SCCPDH, SCD, SCFD1, SCFD2, SCG2, SCGB1D2, SCLT1, SCLY, SCML1, SCML2,
SCNM1, SCO1, SCO2, SCP2, SCRIB, SCRN1, SCRN2, SCRN3, SCRT2, SCT, SCYL2, SCYL3, SDAD1, SDC1, SDC2, SDCBP, SDCCAG8, SDE2, SDF2, SDF2L1, SDF4, SDHAF1, SDHAF2, SDHAF3, SDHAF4,
SDHAP1, SDHAP3, SDHC, SDHD, SDK1, SDK2, SDR39U1, SEC11A, SEC14L1, SEC14L2, SEC22A, SEC22B, SEC22C, SEC23A, SEC23B, SEC23IP, SEC24A, SEC24C, SEC24D, SEC31A, SEC61G, SEC62, SEC63, SECISBP2, SECISBP2L,
SEH1L, SEL1L, SELENBP1, SELENOF, SELENOH, SELENOI, SELENOK, SELENOP, SELENOS, SELENOT, SELENOW, SEM1, SEMA3A, SEMA3C, SEMA3E, SEMA4B, SEMA4C, SEMA6A, SEMA7A, SENP1, SENP2, SENP5, SENP6, SENP7, SEPHS2,
SEPSECS, SEPTIN10, SEPTIN11, SEPTIN6, SEPTIN7, SEPTIN7P2, SEPTIN9, SERAC1, SERBP1, SERF2, SERF2-C15ORF63, SERINC1, SERINC3, SERP1, SERPINB1, SERPINB6, SERPINE1, SERPINH1, SERPINI1, SERTAD2, SESN1, SESN2, SETD1A, SETD1B, SETD2,
SETD3, SETD4, SETD5, SETD7, SETD9, SETDB1, SETDB2, SETMAR, SF1, SF3A1, SF3A2, SF3A3, SF3B2, SF3B5, SF3B6, SFI1, SFMBT1, SFN, SFPQ, SFR1, SFSWAP, SFT2D1, SFT2D2, SFT2D3, SFXN2,
SFXN3, SFXN4, SFXN5, SGCE, SGF29, SGK3, SGMS1, SGMS2, SGO1, SGO2, SGPL1, SGPP1, SGSM2, SGTA, SH2B1, SH2B3, SH2D5, SH3BGRL, SH3BGRL2, SH3GL1, SH3GLB1, SH3PXD2A, SH3PXD2B, SH3RF1, SH3RF2,
SH3YL1, SHARPIN, SHB, SHC1, SHC3, SHF, SHFL, SHH, SHISA3, SHISAL2B, SHKBP1, SHLD2, SHMT2, SHOC2, SHOX2, SHPRH, SHQ1, SHROOM1, SHTN1, SIAH1, SIAH2, SIDT1, SIDT2, SIGMAR1, SIK2,
SIKE1, SIL1, SIN3A, SIN3B, SINHCAF, SIPA1, SIPA1L3, SIRAL1, SIRT1, SIRT2, SIRT3, SIRT4, SIRT6, SIX1, SIX4, SIX5, SKA2, SKA3, SKAP2, SKI, SKIC3, SKIDA1, SKIL, SKP1, SLAIN2,
SLBP, SLC10A7, SLC11A2, SLC12A2, SLC12A6, SLC12A7, SLC15A4, SLC16A1, SLC16A10, SLC16A12, SLC16A13, SLC16A3, SLC16A5, SLC16A6, SLC17A5, SLC17A7, SLC19A2, SLC1A4, SLC20A1, SLC22A23, SLC22A3, SLC22A4, SLC22A8, SLC25A10, SLC25A11,
SLC25A12, SLC25A13, SLC25A14, SLC25A16, SLC25A19, SLC25A21, SLC25A24, SLC25A25, SLC25A27, SLC25A28, SLC25A3, SLC25A30, SLC25A32, SLC25A35, SLC25A36, SLC25A38, SLC25A4, SLC25A40, SLC25A42, SLC25A44, SLC25A45, SLC25A46, SLC25A5, SLC25A5-AS1, SLC25A51,
SLC25A53, SLC25A6, SLC26A1, SLC26A2, SLC26A5, SLC27A3, SLC27A4, SLC29A1, SLC29A3, SLC2A1, SLC2A13, SLC2A4, SLC30A1, SLC30A2, SLC30A4, SLC30A5, SLC30A6, SLC30A7, SLC30A8, SLC30A9, SLC33A1, SLC33A2, SLC35A1, SLC35A2, SLC35A3,
SLC35A4, SLC35A5, SLC35B1, SLC35B2, SLC35B4, SLC35C1, SLC35D1, SLC35D2, SLC35D4, SLC35E2A, SLC35E2B, SLC35E3, SLC35E4, SLC35F2, SLC35F3, SLC35F6, SLC35G1, SLC35G2, SLC35G6, SLC36A1, SLC36A4, SLC37A3, SLC37A4, SLC38A1, SLC38A2,
SLC38A6, SLC38A9, SLC39A1, SLC39A10, SLC39A11, SLC39A13, SLC39A3, SLC39A6, SLC39A8, SLC39A9, SLC3A1, SLC3A2, SLC41A1, SLC43A1, SLC44A1, SLC45A3, SLC45A4, SLC46A3, SLC49A4, SLC4A1AP, SLC4A2, SLC4A8, SLC50A1, SLC5A11, SLC5A6,
SLC60A2, SLC61A1, SLC66A1, SLC67A1, SLC68A1, SLC6A15, SLC6A9, SLC71A1, SLC7A11, SLC7A5, SLC7A5P1, SLC7A5P2, SLC7A6, SLC9A1, SLC9A6, SLC9A7, SLC9B1, SLC9D1, SLCO2A1, SLCO4A1, SLCO5A1, SLEAR, SLF1, SLF2, SLFN11,
SLFN12, SLIRP, SLIT1, SLITRK1, SLITRK2, SLITRK3, SLITRK5, SLK, SLMAP, SLTM, SLX4, SLX4IP, SLX9, SMAD1, SMAD3, SMAD4, SMAD5, SMAD5-AS1, SMAD6, SMAD7, SMAGP, SMAP1, SMARCA2, SMARCA4, SMARCA5,
SMARCAD1, SMARCAL1, SMARCC1, SMARCC2, SMARCE1, SMC1A, SMC1B, SMC2, SMC3, SMC4, SMC6, SMCHD1, SMCR8, SMG1, SMG5, SMG7, SMG7-AS1, SMG8, SMG9, SMIM11, SMIM12, SMIM13, SMIM14, SMIM15, SMIM26,
SMIM29, SMIM3, SMPD1, SMPD2, SMPD3, SMPD4, SMPDL3A, SMTN, SMU1, SMURF2, SMYD2, SMYD5, SNAI2, SNAP25, SNAP29, SNAP47, SNAPC2, SNAPC3, SNAPC4, SNAPC5, SNAR-G1, SNCG, SND1, SNF8, SNHG1,
SNHG10, SNHG11, SNHG12, SNHG15, SNHG20, SNHG29, SNHG3, SNHG32, SNHG5, SNHG6, SNHG7, SNHG9, SNIP1, SNORA10, SNORA13, SNORA14B, SNORA16A, SNORA17A, SNORA17B, SNORA21, SNORA25, SNORA32, SNORA3A, SNORA44, SNORA50C,
SNORA57, SNORA63, SNORA64, SNORA70, SNORA71D, SNORA71E, SNORA78, SNORA80B, SNORA81, SNORA84, SNORA9, SNORD101, SNORD104, SNORD110, SNORD12B, SNORD12C, SNORD139, SNORD15A, SNORD18A, SNORD1C, SNORD2, SNORD22, SNORD25, SNORD26, SNORD27,
SNORD28, SNORD29, SNORD30, SNORD31, SNORD35B, SNORD42A, SNORD42B, SNORD43, SNORD44, SNORD46, SNORD48, SNORD49A, SNORD49B, SNORD4A, SNORD4B, SNORD50A, SNORD50B, SNORD54, SNORD55, SNORD58A, SNORD58B, SNORD58C, SNORD60, SNORD61, SNORD74,
SNORD75, SNORD76, SNORD77, SNORD78, SNORD83A, SNORD83B, SNRNP200, SNRNP27, SNRNP35, SNRNP70, SNRPA, SNRPA1, SNRPB, SNRPB2, SNRPC, SNRPD1, SNRPD2, SNRPD3, SNRPE, SNRPF, SNRPG, SNTA1, SNTB2, SNU13, SNUPN,
SNURF, SNX1, SNX10, SNX13, SNX14, SNX15, SNX16, SNX17, SNX18, SNX19, SNX22, SNX24, SNX29, SNX3, SNX30, SNX4, SNX5, SNX9, SOAT1, SOBP, SOCS2, SOCS3, SOCS4, SOCS5, SOD2,
SON, SORBS1, SORL1, SOS1, SOWAHB, SOWAHC, SOX12, SOX13, SOX14, SOX18, SOX4, SOX5, SOX8, SOX9, SP1, SP100, SP2, SP3, SP4, SP5, SPACA5, SPAG1, SPAG16, SPAG4, SPAG5,
SPAG5-AS1, SPAG7, SPAG8, SPAG9, SPART-AS1, SPAST, SPATA12, SPATA13, SPATA17, SPATA24, SPATA32, SPATS2, SPC24, SPC25, SPCS1, SPCS2, SPCS3, SPEF1, SPEN, SPEN-AS1, SPG11, SPG21, SPHK1, SPHK2, SPIC,
SPICE1, SPIN1, SPIN4, SPINK4, SPINT2, SPIRE2, SPMIP10, SPNS1, SPON2, SPOPL, SPPL2A, SPR, SPRED1, SPRED2, SPRING1, SPRTN, SPRY1, SPRY2, SPRY4, SPRYD3, SPRYD4, SPRYD7, SPSB1, SPSB3, SPTLC2,
SPTSSA, SPTY2D1, SPX, SQLE, SQOR, SQSTM1, SRA1, SRBD1, SRCAP, SRCIN1, SRD5A1, SRD5A3, SREBF1, SREBF2, SREK1, SREK1IP1, SRFBP1, SRGAP1, SRGAP2B, SRGAP3, SRM, SRP14, SRP19, SRP54, SRP9,
SRPRA, SRRD, SRRM1, SRRM2, SRRT, SRSF1, SRSF10, SRSF11, SRSF2, SRSF3, SRSF4, SRSF5, SRSF6, SRSF7, SRSF8, SRSF9, SS18, SSB, SSBP1, SSBP2, SSBP3, SSBP4, SSC5D, SSH2, SSH3,
SSNA1, SSPN, SSR1, SSR2, SSR3, SSR4, SSU72, SSX2IP, ST20, ST20-AS1, ST20-MTHFS, ST3GAL1, ST3GAL5, ST6GAL1, ST6GALNAC2, ST6GALNAC3, ST7, ST7-AS1, ST7-OT4, ST7L, ST8SIA4, STAG1, STAG2, STAG3L4, STAM,
STAM2, STAMBP, STAMBPL1, STARD10, STARD3NL, STARD4, STARD7, STAT1, STAT2, STAT3, STAT4, STAT6, STAU2, STC2, STEAP1B, STEEP1, STIL, STIM1, STIM2, STING1, STIP1, STK10, STK11IP, STK16, STK17A,
STK17B, STK25, STK26, STK3, STK32C, STK35, STK36, STK38, STK38L, STK39, STK40, STKLD1, STMN1, STMN3, STMP1, STN1, STOML1, STOML2, STPG1, STPG2, STRA13, STRADA, STRADB, STRAP, STRIP1,
STRN, STRN3, STT3A, STT3B, STUB1, STUM, STX10, STX12, STX16, STX16-NPEPL1, STX18, STX1A, STX2, STX3, STX5, STX6, STX7, STX8, STXBP3, STXBP4, STXBP5, STYXL1, SUB1, SUCLA2, SUCO,
SUDS3, SUFU, SUGCT, SUGP1, SUGP2, SUGT1, SULF2, SULT2B1, SULT4A1, SUMF2, SUMO2, SUN2, SUOX, SUPT16H, SUPT3H, SUPT4H1, SUPT5H, SUPT6H, SUPT7L, SUPV3L1, SURF4, SURF6, SUV39H2, SUZ12, SUZ12P1,
SV2B, SVIP, SWAP70, SWI5, SWSAP1, SWT1, SYAP1, SYBU, SYCE2, SYCP2L, SYDE2, SYF2, SYMPK, SYN1, SYNCRIP, SYNGAP1, SYNGR2, SYNGR4, SYNJ1, SYNJ2, SYNM, SYNRG, SYP, SYPL1, SYS1,
SYS1-DBNDD2, SYT15, SYT7, SYT9, SYTL2, SYVN1, SZRD1, SZT2, TAB1, TAB2, TAB3, TACC3, TACO1, TACR2, TADA1, TADA3, TAF1, TAF10, TAF11, TAF12, TAF13, TAF15, TAF1B, TAF1D, TAF2,
TAF4B, TAF5, TAF5L, TAF6, TAF7, TAF8, TAF9, TAFAZZIN, TAGLN2, TAGLN3, TAMM41, TANC1, TANK, TAOK1, TAOK2, TAOK3, TARBP1, TARBP2, TARDBP, TARS1, TARS2, TASOR, TASOR2, TATDN1, TATDN2,
TATDN3, TAX1BP1, TAX1BP3, TBC1D10B, TBC1D12, TBC1D14, TBC1D15, TBC1D16, TBC1D17, TBC1D19, TBC1D2, TBC1D20, TBC1D22A, TBC1D22B, TBC1D23, TBC1D24, TBC1D31, TBC1D32, TBC1D4, TBC1D5, TBC1D8, TBC1D8B, TBC1D9, TBCA, TBCB,
TBCC, TBCCD1, TBCD, TBCEL, TBK1, TBKBP1, TBL1X, TBL1XR1, TBL3, TBP, TBPL1, TBR1, TBX18, TBX2, TBX3, TBX6, TBXT, TCAF1, TCAIM, TCEA1, TCEA3, TCEAL1, TCEAL3, TCEANC, TCEANC2,
TCERG1, TCF12, TCF3, TCF7, TCF7L1, TCF7L2, TCHP, TCOF1, TCP1, TCP11L1, TCP11L2, TCTN3, TDG, TDP1, TDP2, TDRD3, TDRKH, TEAD1, TEAD4, TEC, TECPR1, TECR, TEDC1, TEDC2, TEFM,
TEKTIP1, TELO2, TEN1, TEN1-CDK3, TENT2, TENT4A, TENT5B, TENT5C, TEP1, TEPSIN, TERC, TERF1, TES, TESC, TESK1, TET2, TEX14, TEX2, TEX30, TEX9, TFAM, TFAP2A, TFAP4, TFB1M, TFB2M,
TFCP2, TFDP2, TFEB, TFF3, TFG, TFPI, TFPT, TFRC, TGDS, TGFB1, TGFB2, TGFBR1, TGFBR2, TGIF2, TGIF2-RAB5IF, TGM2, TGS1, THADA, THAP1, THAP10, THAP11, THAP12, THAP2, THAP3, THAP4,
THAP5, THAP7, THAP7-AS1, THAP8, THAP9, THBD, THBS1, THEM4, THEM6, THG1L, THNSL1, THOC1, THOC2, THOC6, THOP1, THRAP3, THRSP, THSD1P1, THSD7A, THUMPD1, THYN1, TIA1, TIAL1, TICAM2, TICRR,
TIFA, TIGAR, TIGD1, TIGD2, TIGD4, TIGD5, TIGD6, TIGD7, TIMCC, TIMELESS, TIMM10, TIMM10B, TIMM13, TIMM17A, TIMM17B, TIMM21, TIMM22, TIMM29, TIMM44, TIMM50, TIMM8A, TIMM8B, TIMM9, TIMMDC1, TINAGL1,
TINF2, TIPARP, TIPARP-AS1, TIPIN, TIPRL, TIRAP, TJP1, TJP2, TK2, TKFC, TLCD1, TLCD4-RWDD3, TLCD5, TLE1, TLE3, TLE4, TLE6, TLK2, TLL2, TLN1, TLR2, TLR3, TM2D1, TM4SF1, TM4SF18,
TM7SF2, TM7SF3, TM9SF2, TM9SF3, TM9SF4, TMA16, TMBIM4, TMBIM6, TMC5, TMC7, TMCO1, TMCO6, TMED1, TMED10, TMED2, TMED4, TMED5, TMED7, TMED7-TICAM2, TMED8, TMED9, TMEM101, TMEM102, TMEM105, TMEM106B,
TMEM109, TMEM116, TMEM117, TMEM120B, TMEM123, TMEM126A, TMEM126B, TMEM127, TMEM128, TMEM129, TMEM135, TMEM138, TMEM143, TMEM144, TMEM14B, TMEM14C, TMEM150A, TMEM160, TMEM161A, TMEM165, TMEM167A, TMEM167B, TMEM169, TMEM17, TMEM170A,
TMEM175, TMEM177, TMEM179B, TMEM18, TMEM181, TMEM183A, TMEM183BP, TMEM184A, TMEM184C, TMEM185B, TMEM186, TMEM187, TMEM192, TMEM198, TMEM198B, TMEM201, TMEM203, TMEM204, TMEM205, TMEM209, TMEM214, TMEM216, TMEM217, TMEM222, TMEM223,
TMEM230, TMEM237, TMEM238, TMEM242, TMEM243, TMEM248, TMEM250, TMEM255A, TMEM256, TMEM256-PLSCR3, TMEM259, TMEM26, TMEM260, TMEM263, TMEM267, TMEM268, TMEM278, TMEM33, TMEM35B, TMEM39A, TMEM39B, TMEM41A, TMEM41B, TMEM44, TMEM45A,
TMEM45B, TMEM50A, TMEM50B, TMEM51, TMEM51-AS1, TMEM52B, TMEM59, TMEM60, TMEM62, TMEM64, TMEM65, TMEM67, TMEM68, TMEM69, TMEM70, TMEM72-AS1, TMEM79, TMEM80, TMEM87A, TMEM87B, TMEM91, TMEM94, TMEM97, TMEM98, TMEM9B,
TMF1, TMLHE, TMOD1, TMOD3, TMPO, TMPRSS9, TMSB10, TMSB4X, TMTC2, TMTC3, TMUB2, TMX2, TMX2-CTNND1, TMX3, TMX4, TNC, TNFAIP1, TNFAIP3, TNFRSF11A, TNFRSF11B, TNFRSF19, TNFRSF1A, TNFRSF21, TNFSF9, TNK2,
TNKS2, TNPO1, TNPO2, TNPO3, TNRC18, TNRC6A, TNRC6B, TNS2, TNS3, TOB1, TOB2, TOB2P1, TOE1, TOGARAM1, TOLLIP, TOM1, TOM1L1, TOMM20, TOMM22, TOMM34, TOMM40, TOMM40L, TOMM5, TOMM6, TOMM7,
TOMM70, TOP1, TOP2A, TOP2B, TOP3A, TOP3B, TOP6BL, TOPBP1, TOPORS, TOR1AIP1, TOR2A, TOR3A, TOX2, TOX4, TP53, TP53BP1, TP53BP2, TP53I13, TP53I3, TP53INP1, TP53INP2, TP53RK, TP53TG1, TPBG, TPCN1,
TPD52, TPD52L1, TPD52L2, TPGS1, TPGS2, TPI1P2, TPK1, TPM2, TPP2, TPR, TPRA1, TPRKB, TPSG1, TPST1, TPX2, TRA2A, TRA2B, TRABD2A, TRADD, TRAF2, TRAF3IP2, TRAF3IP2-AS1, TRAF4, TRAF6, TRAF7,
TRAFD1, TRAK2, TRAM1, TRAM1L1, TRAM2, TRANK1, TRAP1, TRAPPC12, TRAPPC13, TRAPPC2B, TRAPPC3, TRAPPC4, TRAPPC5, TRAPPC6B, TRAPPC8, TRDMT1, TRERF1, TREX1, TRIAP1, TRIB1, TRIB2, TRIB3, TRIM13, TRIM14, TRIM2,
TRIM21, TRIM23, TRIM24, TRIM25, TRIM3, TRIM33, TRIM34, TRIM37, TRIM4, TRIM44, TRIM45, TRIM46, TRIM47, TRIM5, TRIM59, TRIM6, TRIM6-TRIM34, TRIM65, TRIM67, TRIM68, TRIM72, TRIM8, TRIM9, TRIO, TRIP10,
TRIP11, TRIP12, TRIP13, TRIP4, TRIQK, TRIT1, TRMO, TRMT1, TRMT10A, TRMT10B, TRMT10C, TRMT11, TRMT112, TRMT13, TRMT1L, TRMT2A, TRMT2B, TRMT44, TRMT5, TRMT6, TRMT61B, TRPA1, TRPC4AP, TRPM7, TRPS1,
TRPT1, TRRAP, TRUB1, TRUB2, TSACC, TSC1, TSC22D1, TSC22D2, TSC22D3, TSEN15, TSEN2, TSEN34, TSEN54, TSFM, TSG101, TSGA10, TSHZ1, TSHZ2, TSHZ3, TSKU, TSLIG1, TSLIG2, TSLIG3A, TSLIG3B, TSLIG3C,
TSN, TSNAX, TSNAX-DISC1, TSNAXIP1, TSPAN13, TSPAN15, TSPAN17, TSPAN19, TSPAN4, TSPAN5, TSPAN8, TSPYL1, TSPYL4, TSPYL5, TSR1, TSR2, TSR3, TSSC4, TSSK6, TST, TSTD2, TTBK2, TTC1, TTC12, TTC14,
TTC16, TTC17, TTC21A, TTC21B, TTC23, TTC23L, TTC28, TTC31, TTC32, TTC33, TTC38, TTC4, TTC41P, TTC7A, TTC9B, TTC9C, TTF1, TTF2, TTI1, TTI2, TTK, TTLL11, TTLL13, TTLL3, TTLL5,
TTLL7, TTYH2, TTYH3, TUBA1A, TUBA1B, TUBA1C, TUBA4A, TUBA4B, TUBB2B, TUBB3, TUBB4B, TUBD1, TUBE1, TUBG1, TUBGCP3, TUBGCP5, TUBGCP6, TUFM, TUG1, TULP2, TULP3, TUSC2, TUT1, TWF1, TWF2,
TWNK, TWSG1, TXLNA, TXLNG, TXNDC11, TXNDC12, TXNDC15, TXNDC17, TXNDC9, TXNIP, TXNL4A, TXNL4B, TXNRD1, TYMS, TYMSOS, TYSND1, TYW1, TYW1B, TYW2, TYW3, TYW5, U2AF1, U2AF1L4, U2AF2, U2SURP,
UACA, UAP1, UAP1L1, UBA1, UBA2, UBA3, UBAC2, UBAC2-AS1, UBALD1, UBALD2, UBAP2, UBAP2L, UBASH3B, UBB, UBC, UBE2A, UBE2B, UBE2C, UBE2D1, UBE2D2, UBE2D3, UBE2D4, UBE2E3, UBE2F, UBE2F-SCLY,
UBE2G1, UBE2I, UBE2J1, UBE2L6, UBE2N, UBE2Q1, UBE2Q2, UBE2Q2P1, UBE2R2, UBE2S, UBE2T, UBE2V2, UBE2W, UBE2Z, UBE3B, UBE3D, UBE4A, UBE4B, UBFD1, UBIAD1, UBL3, UBL5, UBL7, UBLCP1, UBN1,
UBN2, UBOX5, UBQLN1, UBQLN2, UBQLN4, UBR1, UBR2, UBR3, UBR4, UBTD1, UBTD2, UBTF, UBXN1, UBXN10, UBXN2A, UBXN4, UCHL3, UCHL5, UCK2, UCKL1, UCP2, UEVLD, UFC1, UFD1, UFL1,
UFSP2, UGCG, UGDH, UGGT1, UGGT2, UGP2, UIMC1, ULBP1, ULK1, ULK2, ULK3, ULK4, UMPS, UNC13B, UNC45A, UNC50, UNC5B, UNC5C, UNG, UNK, UNKL, UPF1, UPF2, UPF3B, UPP1,
UPRT, UQCC1, UQCC2, UQCC3, UQCC5, UQCC6, UQCRB, UQCRC2, UQCRH, UQCRQ, URB1, URB1-DT, URB2, URGCP, URM1, UROD, UROS, USE1, USF1, USF3, USO1, USP1, USP13, USP14, USP15,
USP16, USP2, USP22, USP24, USP25, USP28, USP3, USP30, USP31, USP32, USP33, USP34, USP35, USP36, USP37, USP38, USP39, USP4, USP40, USP42, USP43, USP45, USP47, USP48, USP49,
USP5, USP51, USP8, USP9X, USPL1, UTP11, UTP14A, UTP15, UTP18, UTP20, UTP23, UTP25, UTP3, UTS2B, UVRAG, UXT, VAC14, VAMP1, VAMP2, VAMP4, VAPA, VASP, VAT1, VAX1, VBP1,
VCF1, VCF2, VCL, VCP, VCPIP1, VCPKMT, VDAC1, VDAC2, VEGFA, VEGFB, VEGFC, VEZF1, VEZT, VGF, VGLL2, VGLL4, VIM, VIPAS39, VIRMA, VIT, VKORC1, VMA12, VMA21, VMA22, VMAC,
VMP1, VPS11, VPS13B, VPS13C, VPS26B, VPS26C, VPS29, VPS33A, VPS33B, VPS35L, VPS36, VPS37B, VPS37C, VPS37D, VPS45, VPS4B, VPS50, VPS54, VPS72, VRK1, VRK2, VRK3, VSIG10, VSTM2L, VTA1,
VTI1A, VTN, VTRNA1-1, VTRNA1-2, VTRNA1-3, VWA1, VWA8, VWC2L, VWCE, VWDE, WAC, WAPL, WARS1, WARS2, WASF1, WASF2, WASHC4, WASHC5, WASL, WBP1, WBP2, WBP4, WDCP, WDFY1, WDFY2,
WDHD1, WDPCP, WDR11, WDR12, WDR17, WDR18, WDR19, WDR24, WDR25, WDR27, WDR3, WDR33, WDR35, WDR36, WDR37, WDR41, WDR43, WDR44, WDR45, WDR53, WDR55, WDR5B, WDR6, WDR62, WDR7,
WDR70, WDR74, WDR75, WDR76, WDR77, WDR81, WDR83OS, WDR87, WDR89, WDR90, WDR91, WDSUB1, WDTC1, WEE1, WFDC2, WHAMM, WIPF2, WNK1, WNT11, WNT5A, WNT6, WNT7B, WNT9A, WRAP53, WRAP73,
WRNIP1, WSB1, WSB2, WSCD2, WT1, WT1-AS, WTAP, WTIP, WWC1, WWC2, WWC2-AS2, WWOX, WWP1, WWTR1-AS1, XAB2, XBP1, XIAP, XK, XKR6, XKR7, XKR9, XKRX, XPC, XPO1, XPO5,
XPOT, XRCC4, XRCC5, XRN1, XRN2, XRRA1, XTBD1, XXYLT1, XYLB, YAE1, YAF2, YAP1, YARS1, YARS2, YBX1, YBX2, YBX3, YDJC, YEATS2, YEATS4, YES1, YIF1A, YIPF2, YIPF3, YIPF5,
YJU2, YLPM1, YME1L1, YOD1, YPEL1, YPEL5, YRDC, YTHDC1, YTHDC2, YTHDF2, YTHDF3, YWHAB, YWHAE, YWHAG, YWHAQ, YWHAZ, YY1, YY1AP1, ZBED1, ZBED11, ZBED3, ZBED5, ZBED6, ZBTB1, ZBTB10,
ZBTB11, ZBTB18, ZBTB2, ZBTB20, ZBTB21, ZBTB25, ZBTB26, ZBTB33, ZBTB37, ZBTB4, ZBTB40, ZBTB41, ZBTB48, ZBTB5, ZBTB6, ZBTB7B, ZC2HC1C, ZC3H10, ZC3H11A, ZC3H12A, ZC3H12C, ZC3H13, ZC3H15, ZC3H18, ZC3H3,
ZC3H4, ZC3H6, ZC3H7A, ZC3H8, ZC3HAV1, ZC3HAV1L, ZC3HC1, ZC4H2, ZCCHC10, ZCCHC12, ZCCHC14, ZCCHC18, ZCCHC2, ZCCHC3, ZCCHC4, ZCCHC7, ZCCHC8, ZCCHC9, ZCRB1, ZCWPW1, ZDHHC12, ZDHHC13, ZDHHC14, ZDHHC16, ZDHHC17,
ZDHHC24, ZDHHC4, ZDHHC5, ZDHHC6, ZDHHC9, ZER1, ZFAND2B, ZFAND3, ZFAND4, ZFAND5, ZFAND6, ZFAS1, ZFAT, ZFC3H1, ZFHX3, ZFHX4, ZFP1, ZFP14, ZFP2, ZFP30, ZFP36, ZFP36L1, ZFP36L2, ZFP37, ZFP64,
ZFP69B, ZFP91, ZFP91-CNTF, ZFPL1, ZFPM2, ZFYVE16, ZFYVE19, ZFYVE27, ZFYVE9, ZGPAT, ZGRF1, ZHX1, ZHX1-C8orf76, ZIC2, ZKSCAN1, ZKSCAN2, ZKSCAN4, ZKSCAN5, ZKSCAN8, ZMAT1, ZMAT2, ZMAT3, ZMIZ1, ZMIZ2, ZMPSTE24,
ZMYM1, ZMYM3, ZMYM4, ZMYND11, ZMYND12, ZMYND8, ZNF101, ZNF107, ZNF133, ZNF134, ZNF138, ZNF14, ZNF142, ZNF143, ZNF146, ZNF148, ZNF160, ZNF165, ZNF17, ZNF174, ZNF175, ZNF18, ZNF180, ZNF181, ZNF182,
ZNF184, ZNF195, ZNF197, ZNF2, ZNF200, ZNF202, ZNF204P, ZNF205, ZNF207, ZNF211, ZNF212, ZNF213, ZNF215, ZNF217, ZNF219, ZNF221, ZNF227, ZNF229, ZNF230, ZNF234, ZNF236, ZNF239, ZNF24, ZNF248, ZNF25,
ZNF251, ZNF254, ZNF256, ZNF260, ZNF263, ZNF264, ZNF266, ZNF271P, ZNF273, ZNF275, ZNF277, ZNF280C, ZNF280D, ZNF281, ZNF282, ZNF284, ZNF286A, ZNF292, ZNF3, ZNF30, ZNF302, ZNF304, ZNF317, ZNF318, ZNF32,
ZNF322, ZNF324, ZNF326, ZNF331, ZNF335, ZNF337, ZNF33A, ZNF33B, ZNF341, ZNF345, ZNF346, ZNF350, ZNF354A, ZNF354B, ZNF362, ZNF365, ZNF367, ZNF37A, ZNF37BP, ZNF384, ZNF391, ZNF394, ZNF397, ZNF398, ZNF408,
ZNF41, ZNF410, ZNF416, ZNF419, ZNF420, ZNF425, ZNF426, ZNF428, ZNF429, ZNF43, ZNF430, ZNF431, ZNF436, ZNF436-AS1, ZNF438, ZNF44, ZNF440, ZNF441, ZNF442, ZNF443, ZNF444, ZNF446, ZNF449, ZNF451, ZNF460,
ZNF461, ZNF473, ZNF48, ZNF484, ZNF486, ZNF487, ZNF488, ZNF490, ZNF491, ZNF497, ZNF500, ZNF503, ZNF503-AS1, ZNF503-AS2, ZNF507, ZNF512, ZNF513, ZNF516, ZNF518A, ZNF524, ZNF526, ZNF527, ZNF543, ZNF544, ZNF546,
ZNF547, ZNF548, ZNF552, ZNF557, ZNF559, ZNF559-ZNF177, ZNF561, ZNF562, ZNF563, ZNF565, ZNF566, ZNF568, ZNF569, ZNF57, ZNF570, ZNF571, ZNF573, ZNF575, ZNF576, ZNF579, ZNF581, ZNF582, ZNF583, ZNF584, ZNF585A,
ZNF585B, ZNF586, ZNF589, ZNF593, ZNF595, ZNF598, ZNF599, ZNF606, ZNF608, ZNF613, ZNF614, ZNF615, ZNF621, ZNF623, ZNF627, ZNF628, ZNF630, ZNF638, ZNF639, ZNF644, ZNF646, ZNF649, ZNF652, ZNF655, ZNF668,
ZNF669, ZNF670, ZNF670-ZNF695, ZNF674, ZNF675, ZNF678, ZNF680, ZNF681, ZNF682, ZNF684, ZNF687, ZNF688, ZNF689, ZNF695, ZNF696, ZNF697, ZNF701, ZNF702P, ZNF703, ZNF704, ZNF706, ZNF708, ZNF710, ZNF718, ZNF721,
ZNF724, ZNF726, ZNF736, ZNF737, ZNF74, ZNF740, ZNF747, ZNF749, ZNF75A, ZNF76, ZNF764, ZNF766, ZNF767P, ZNF768, ZNF77, ZNF770, ZNF771, ZNF772, ZNF773, ZNF774, ZNF775, ZNF777, ZNF780A, ZNF780B, ZNF783,
ZNF786, ZNF787, ZNF79, ZNF790, ZNF791, ZNF792, ZNF793, ZNF799, ZNF8, ZNF800, ZNF804A, ZNF805, ZNF808, ZNF81, ZNF815P, ZNF816, ZNF816-ZNF321P, ZNF821, ZNF823, ZNF826P, ZNF827, ZNF829, ZNF830, ZNF836, ZNF837,
ZNF839, ZNF846, ZNF85, ZNF850, ZNF862, ZNF875, ZNF879, ZNF91, ZNF92, ZNF93, ZNFX1, ZNHIT2, ZNHIT3, ZNHIT6, ZNRD2, ZNRF2, ZNRF2P1, ZNRF2P2, ZNRF3, ZPR1, ZRANB2, ZRANB3, ZSCAN12, ZSCAN2, ZSCAN20,
ZSCAN21, ZSCAN22, ZSCAN23, ZSCAN25, ZSCAN26, ZSCAN30, ZSCAN31, ZSCAN32, ZSCAN9, ZSWIM3, ZSWIM5, ZSWIM6, ZSWIM8, ZUP1, ZW10, ZWILCH, ZWINT, ZXDC, ZYG11A, ZYX, ZZEF1, ZZZ3
